# Duplication of the distal phalanx of the 3rd toe

Organism: Homo sapiens
Source: Human Phenotype Ontology gene annotations

Partial or complete duplication of distal phalanx of third toe.

Genes with this phenotype in their diseases (1):
- TBX5 (T-box transcription factor 5): Holt-Oram syndrome (OMIM:142900, 1/1)

Identifier: HP:0100398
Synonyms: Duplication of the distal phalanx of the third toe; Duplication of the outermost bone of the 3rd toe; Partial/complete duplication of the distal phalanx of the 3rd toe
Parent terms: is a Duplication of phalanx of the 3rd toe; is a Abnormality of the distal phalanx of the 3rd toe
